microRNA set: P-type calcium transporter activity involved in regulation of postsynaptic cytosolic calcium ion concentration (GO:1905059)
Species: Mus musculus
Database: miEAA, GO Annotations indirect mature

microRNAs (29):
- mmu-miR-369-3p
- mmu-miR-3065-5p
- mmu-miR-190a-5p
- mmu-let-7g-5p
- mmu-let-7f-5p
- mmu-miR-374b-5p
- mmu-miR-669b-5p
- mmu-miR-3057-5p
- mmu-let-7a-5p
- mmu-miR-1897-5p
- mmu-miR-687
- mmu-miR-185-5p
- mmu-miR-1961
- mmu-let-7e-5p
- mmu-miR-7b-5p
- mmu-let-7c-5p
- mmu-miR-181a-5p
- mmu-miR-882
- mmu-miR-344d-3p
- mmu-miR-19b-3p
- mmu-let-7i-5p
- mmu-miR-98-5p
- mmu-miR-301b-3p
- mmu-miR-3473c
- mmu-miR-410-3p
- mmu-let-7d-5p
- mmu-miR-344e-3p
- mmu-miR-3473a
- mmu-let-7b-5p
